Relations of Homo sapiens RNA5SP259 in curated interaction databases, through Pathway Commons

RNA5SP259 interacts with TRIM25 (BioGRID) [PMID 29117863].